phagocytosis, engulfment (GO:0006911)
Caenorhabditis elegans, WormEnrichr library GO Biological Process GeneRIF

Set type: genes linked to the term through PubMed papers that mention both

Genes (23):
- arl-8 (ADP-ribosylation factor-like protein 8B)
- atg-18 (Autophagy-related protein 18)
- ced-1 (Cell death abnormality protein 1)
- ced-10 (Ras-related protein ced-10)
- ced-12 (Cell death abnormality protein 12)
- ced-5 (Dedicator of cytokinesis protein 1)
- ced-7 (ABC transporter ced-7;ABC transporter domain-containing protein)
- ced-8 (Cell death abnormality protein 8)
- cpl-1 (Cathepsin L-like)
- ina-1 (Integrin alpha ina-1)
- lst-4 (PX domain-containing protein;Sorting nexin lst-4)
- mtm-1 (Phosphatidylinositol-3,5-bisphosphate 3-phosphatase mtm-1)
- pdr-1 (E3 ubiquitin-protein ligase parkin;RBR-type E3 ubiquitin transferase;Ubiquitin-like domain-containing protein)
- psr-1 (Bifunctional arginine demethylase and lysyl-hydroxylase psr-1;JmjC domain-containing protein)
- rab-5 (small monomeric GTPase)
- rab-7 (Ras-related protein Rab-7a)
- sand-1 (Vacuolar fusion protein MON1 homolog)
- sli-1 (E3 ubiquitin-protein ligase CBL)
- src-1 (Tyrosine protein-kinase src-1)
- srgp-1 (Rho-GAP domain-containing protein)
- tat-1 (Phospholipid-transporting ATPase tat-1)
- tbc-2 (PH domain-containing protein)
- ttr-52 (Transthyretin-like protein 52)
